microRNA set: UAUAAUA
Species: Sus scrofa
Database: miEAA, miRBase Seed family mature

microRNAs (2):
- ssc-miR-374a-5p
- ssc-miR-374b-5p
